Organism: Caenorhabditis elegans
Source: Gene Ontology annotations
Aspect: biological process
Evidence codes: IMP mutant phenotype

Genes annotated directly (3):
- him-14 (MutS protein homolog him-14): involved in, IMP PMID:10545458
- him-3 (HORMA domain-containing protein): involved in, IMP PMID:10485848
- msh-5 (MutS protein homolog 5): involved in, IMP PMID:11014811

Further genes annotated to more specific terms (24):
zhp-2, htp-2, R06C7.2, rec-8, fcd-2, syp-2, lis-1, rmh-1, syp-4, syp-5, htp-3, syp-3, top-3A, him-6, spd-3, zhp-4, scc-1, zhp-3, gei-17, pph-4.1, htp-1, rmif-2, zhp-1, knl-1

GO term: homologous chromosome segregation
The cell cycle process in which replicated homologous chromosomes are organized and then physically separated and apportioned to two sets during the first division of the meiotic cell cycle. Each replicated chromosome, composed of two sister chromatids, aligns at the cell equator, paired with its homologous partner; this pairing off, referred to as synapsis, permits genetic recombination. One homolog (both sister chromatids) of each morphologic type goes into each of the resulting chromosome sets.
Identifier: GO:0045143
Synonyms: meiosis I, chromosome segregation
Parent terms: is a meiotic chromosome segregation; part of meiosis I
Child terms with annotated genes: homologous chromosome pairing at meiosis (25); meiotic metaphase I homologous chromosome alignment (2); chromosome localization to nuclear envelope involved in homologous chromosome segregation (1)
